Organism: Homo sapiens
Source: Enrichr library CCLE Proteomics 2020
Set type: proteins with high abundance in a cell line or tissue by mass spectrometry
Resource: https://portals.broadinstitute.org/ccle

Genes (1237):
AACS, AADAT, AARS1, AASDHPPT, ABCA2, ABCA3, ABCC5, ABCF1, ABCF3, ABHD13, ABHD17A, ABHD17B, ABL1, ABR, ABRACL, ACAP2, ACAT2, ACKR3, ACP1, ACTL6B, ACTMAP, ACTR1B, ACVR1, ACVR1B, ACYP1,
ACYP2, ADD2, ADH5, ADIPOR1, ADSS1, AGAP1, AGL, AGO3, AGO4, AHCY, AHSA1, AKR1C1, AKR1C2, AKR1D1, AKT3, ALDOB, ALG10, ALKBH4, ALKBH6, AMACR, AMZ2, ANAPC4, ANK2, ANKH, ANKRD13B,
ANKRD46, ANKS1A, ANOS1, AP1G1, AP3B2, AP3M2, AP3S2, APLP1, APLP2, ARAP1, ARF3, ARF5, ARHGAP23, ARHGAP35, ARHGEF16, ARIH1, ARL13B, ARL2BP, ARL6, ARMC8, ARMCX5, ARRDC1, ASB6, ASF1B, ASH2L,
ASNS, ASPNAT, ASRGL1, ATAT1, ATG101, ATG2B, ATG4A, ATG4B, ATG4D, ATG9B, ATP13A3, ATP2A1, ATP2A3, ATP2C1, ATP6AP2, ATP6V0A1, ATP6V0A2, ATP6V0A4, ATP6V1A, ATP6V1D, ATP6V1H, ATXN7L3B, AVL9, B3GALNT1, B4GALT5,
BAALC, BACE1, BAG5, BAX, BAZ2B, BBS9, BCDIN3D, BCL2, BDH2, BIRC6, BMPR2, BRAF, BRI3BP, BROX, BSDC1, BSN, BTF3L4, BUD31, C11orf52, C18orf32, C1orf198, C1orf210, C2CD2L, C2CD5, C2orf69,
C7orf25, C8orf33, C8orf76, C9orf72, CAD, CADM2, CADPS2, CALCOCO1, CALCOCO2, CALML3, CAMK1D, CAMKMT, CAND1, CAND2, CAP1, CAPN2, CARHSP1, CASD1, CASP2, CASP6, CASP9, CASZ1, CBFA2T2, CCM2, CCP110,
CCZ1, CD180, CD46, CD83, CDCA7L, CDH12, CDIP1, CDK4, CDK9, CDKN1B, CDON, CEL, CELF4, CENPB, CENPI, CENPL, CENPM, CENPN, CENPP, CEP76, CEP78, CEP85, CEP85L, CEP97, CERCAM,
CERK, CERS4, CERS6, CFAP20, CHD7, CHEK1, CHGA, CHIC2, CHM, CHMP1A, CHMP1B, CHMP2A, CHN1, CHN2, CHRNE, CHST12, CHST7, CKAP5, CLASP1, CLCN3, CLCN4, CLCN5, CLCN6, CLDN11, CLDN12,
CLDN4, CLDND1, CLK1, CLSTN1, CMAS, CMIP, CNKSR3, CNNM3, CNOT1, CNOT10, CNOT11, CNOT6, CNOT9, CNTLN, CNTNAP2, COCH, COL22A1, COL6A5, COMMD4, COPG2, CPE, CPLANE1, CPN1, CRABP1, CRACD,
CRACDL, CRADD, CRBN, CRIPT, CSNK1G1, CSNK1G3, CTU1, CUL4A, CUL5, CYP1A1, DAAM1, DBR1, DCAF16, DCAKD, DCLK2, DCUN1D1, DCUN1D4, DDC, DDHD2, DDI2, DDX19B, DDX39A, DDX59, DDX6, DENND11,
DENND1A, DENND2D, DENND5B, DFFA, DGCR2, DGUOK, DHX15, DHX36, DIPK1B, DIPK2A, DIRAS2, DIS3L2, DLGAP4, DLL1, DLL3, DNAAF2, DNAJC10, DNAL1, DNM2, DNMT1, DOP1B, DPP3, DPY19L3, DPYSL5, DROSHA,
DTD1, DUS1L, DUSP22, DXO, DYM, DYNC1H1, DYNC1LI2, DYNC2I2, DYNLL2, DYRK1B, E2F6, ECPAS, EEF1A1, EEF1E1, EFHD2, EFL1, EFR3B, EIF2A, EIF2B1, EIF4A2, EIF4EBP1, EIF4G2, EIF4G3, ELAVL3, ELAVL4,
ELF4, ELMOD2, ELOVL7, ELP1, EML5, ENO1, ENO2, ENO3, ENPP4, ENTPD2, ENTPD3, EPB41, EPC2, EPG5, EPHA4, EPHA7, EPHB1, EPM2A, EPM2AIP1, ERI3, ERICH5, ESPN, ETNK1, EXOC2, EXTL3,
EYA3, F2, FADS2, FAIM, FAM111B, FAM204A, FAM219B, FAM234A, FAM3B, FAM76A, FANCG, FANCI, FAR1, FBLN7, FBXO21, FBXO30, FBXO45, FBXO5, FCSK, FEN1, FGD3, FGD4, FGG, FIBP, FIG4,
FKBP1A, FLJ22184, FLT1, FLT4, FMC1, FN3K, FN3KRP, FNTB, FOXA2, FOXM1, FOXP4, FOXRED2, FRAS1, FRK, FRYL, FSD1L, FXYD6, FYN, GAB2, GABARAPL1, GABARAPL2, GAN, GARRE1, GBA2, GCA,
GCH1, GCLC, GCNT1, GDAP1, GDI1, GDI2, GET4, GFOD2, GFPT1, GGPS1, GINM1, GK5, GKAP1, GLB1L2, GLB1L3, GLUL, GMDS, GMPS, GNAO1, GNE, GNG4, GNG5, GNL1, GNPAT, GOLGA7,
GOLGA7B, GPAM, GPI, GRB10, GRIP1, GRP, GSK3A, GSK3B, GSTCD, GTF3C4, GTF3C5, GTPBP2, GXYLT1, GYG2, H1-5, H2AC21, H2AC4, H2AZ2, H2BC11, HACE1, HAGH, HAT1, HAUS2, HAUS3, HAUS4,
HAUS6, HBS1L, HDAC5, HDAC6, HEATR5B, HECTD4, HERC1, HERC5, HGFAC, HMGB2, HMGB3, HMGCS1, HNRNPU, HOXB6, HOXD11, HP1BP3, HPF1, HPRT1, HPS3, HRAS, HS2ST1, HSD11B2, HSD17B7, HSDL1, HSP90AA1,
HSPBAP1, HSPH1, HTT, HUWE1, IARS1, ICA1, IDI1, IFNAR1, IFT140, IFT56, IFT70A, IFT81, IGFBP5, IGFBPL1, IGFN1, IMPA1, ING1, INPPL1, INSM1, IPO7, IPO8, IPO9, IQCN, IRAK3, IREB2,
ITGA2B, JAG1, JAM3, JMY, KAT2A, KBTBD2, KBTBD8, KCNB2, KCNH7, KCTD16, KDF1, KDM1B, KDM4A, KDM7A, KEAP1, KIAA1549, KIAA2013, KIF1A, KIF3A, KIF3B, KIF5A, KIF5C, KIFAP3, KIT, KLHDC4,
KLHL11, KLHL21, KLHL8, KMT2B, KMT5C, KNTC1, KRAS, KRIT1, KYAT1, KYAT3, LAMB4, LANCL1, LAPTM4A, LAPTM4B, LARP1B, LATS1, LCMT1, LDLR, LFNG, LGR4, LIFR, LIN9, LMBRD1, LMBRD2, LONP2,
LONRF2, LRATD1, LRBA, LRIG1, LRIG3, LRP11, LRP6, LRRC14, LRRC47, LSM14A, LTF, LYRM2, LYSMD1, LZIC, MACF1, MACIR, MACROD2, MAD2L1, MADD, MAEA, MAGEA1, MAGEC1, MAGEC2, MAN1C1, MANSC1,
MAP1LC3A, MAP1LC3B2, MAP2K1, MAP2K2, MAP2K7, MAP3K2, MAP3K3, MAP3K4, MAP3K7, MAP4K3, MAPK12, MAPK13, MAPK3, MAPKAP1, MAPKAPK5, MARCKSL1, MARK1, MARK3, MARS1, MAST4, MATN2, MCM2, MCM4, MCM5, MCM6,
MCM7, MCM8, MDH1, MED18, MED27, MEN1, METTL14, MFAP3L, MFSD11, MGAT4A, MGST2, MIB1, MICAL1, MINDY3, MIS12, MLST8, MMP16, MOB1B, MON1B, MON2, MOS, MPND, MSH2, MSH6, MSL3,
MT-ATP8, MT1L, MTCL3, MTF1, MTFR1L, MTHFD1, MTHFD2, MTHFR, MTMR3, MTMR4, MTOR, MTSS1, MVB12B, MVD, MVK, MYT1, N4BP1, NAA15, NAA35, NAA40, NAGK, NAPB, NARF, NAV2, NBEA,
NBR1, NCAM1, NCAPD2, NCAPG, NCBP1, NCK2, NCKIPSD, NCOA4, NCR3LG1, NDFIP1, NDFIP2, NEBL, NELFA, NELFB, NELFCD, NELL1, NEMF, NETO2, NFKBIB, NFXL1, NHLRC2, NKIRAS2, NKX2-1, NKX2-5, NMNAT1,
NMNAT3, NMRAL1, NMT1, NNT, NOL4, NOVA1, NPDC1, NPEPPS, NPHP4, NPNT, NPRL2, NPTX1, NPTXR, NRCAM, NSD2, NSD3, NSG2, NSUN3, NT5DC1, NT5DC2, NT5DC3, NTAQ1, NUDC, NUDCD1, NUDT16L1,
OARD1, OSBP, OSCP1, OTOA, OTULIN, OVOL2, PACS2, PAFAH1B3, PAICS, PAIP1, PAK4, PAK6, PAN3, PANK2, PANK4, PAQR3, PARG, PARK7, PARP1, PARP16, PASK, PATL1, PCDHGB1, PCDHGB2, PCDHGC4,
PCIF1, PCMTD2, PCSK1, PCSK2, PDE5A, PDK3, PDXP, PEF1, PEG10, PELO, PEPD, PERP, PEX14, PEX5L, PFKFB2, PFKFB3, PFN2, PGAM2, PGAP1, PGAP4, PGD, PHACTR4, PHF13, PHF2, PHF8,
PHIP, PHPT1, PHYHIPL, PICK1, PIGX, PIK3C2A, PIK3C3, PIK3CA, PIK3R4, PIKFYVE, PIMREG, PIP4P1, PITHD1, PKD1, PKN1, PKN2, PLAA, PLEKHA3, PLEKHB1, PLEKHG2, PLEKHM2, PLG, PLPBP, PLPP6, PLXNA2,
PMAIP1, PMP2, PMS1, PNPLA8, POC1B, POGLUT1, POMP, POMT2, PPID, PPM1B, PPM1E, PPM1H, PPME1, PPP2R5D, PPP2R5E, PPP4C, PPP5C, PRDX2, PREP, PREPL, PREX2, PRKAA1, PRKACA, PRKACB, PRKAG1,
PRKAG2, PRKAR1A, PRKCZ, PRKD3, PRKRA, PRMT3, PRMT9, PROM1, PROX1, PRPS1, PRPS2, PRPSAP1, PRPSAP2, PRRT3, PSMB2, PSMD5, PSMG1, PSMG2, PSMG4, PTAR1, PTMS, PTP4A1, PTP4A2, PTPA, PTPDC1,
PTPN11, PTPRN2, PTRHD1, PUM1, PYROXD1, QNG1, QSOX2, RAB12, RAB14, RAB28, RAB2B, RAB33B, RAB39A, RAB39B, RAB3A, RAB3B, RAB3GAP1, RAB3IP, RAB40C, RAB4B, RABGAP1, RABGGTB, RABL6, RAD51AP1, RAD9A,
RALGAPA2, RALGAPB, RAP1GDS1, RAP2A, RAPGEF1, RARS2, RASA2, RB1CC1, RBBP9, RBPJ, RC3H2, RCC2, RCOR2, RDH16, RECQL, REPIN1, RFC2, RFC5, RFK, RFX2, RGN, RGS12, RGS17, RGS3, RHPN2,
RIC8B, RIMOC1, RIMS2, RIPK1, RLF, RMC1, RNF187, RNF19A, RNF24, RNF34, RNFT2, RNGTT, ROCK1, ROCK2, RPA1, RPA2, RPAP1, RPL14, RPL22L1, RPL37, RPS27A, RPS6KA1, RPS6KA2, RPS6KA5, RPS6KA6,
RPS6KC1, RPTOR, RRAGA, RRAGB, RRAGC, RRAGD, RRM2, RRM2B, RTL8A, RUFY3, SAAL1, SACS, SAE1, SAMD4B, SARDH, SARS1, SATB2, SBF2, SBNO1, SCAI, SCAPER, SCG2, SCG3, SCGN, SCMH1,
SCNN1A, SCOC, SCRN3, SCUBE2, SCYL2, SDK2, SEC11C, SEC14L1, SEMA4C, SEMA4D, SEMA6D, SENP7, SEPSECS, SEPTIN3, SERGEF, SERINC1, SERINC3, SESTD1, SEZ6, SEZ6L2, SFT2D3, SH2B1, SH3BGRL2, SH3BP4, SH3GL2,
SH3GLB1, SH3GLB2, SHISA2, SHPRH, SIK2, SIN3A, SIRAL1, SIRT2, SLC16A7, SLC17A5, SLC1A5, SLC24A5, SLC25A18, SLC25A23, SLC25A25, SLC25A26, SLC25A29, SLC25A40, SLC25A52, SLC2A12, SLC35A5, SLC35F5, SLC38A2, SLC43A2, SLC4A10,
SLC4A8, SLC6A15, SLC7A1, SLFN13, SMAP1, SMARCA4, SMARCA5, SMARCD2, SMC1A, SMC2, SMC3, SMC4, SMG1, SMG5, SMG8, SMOC1, SMOC2, SMPD3, SNAP25, SNAPC4, SNIP1, SNX11, SNX15, SNX16, SNX17,
SOX1, SOX2, SOX3, SOX4, SPA17, SPANXA1, SPAST, SPINT2, SPPL2B, SPRY2, SPTB, SPX, SRM, SRSF12, SSX2IP, STAG2, STK26, STK33, STK38, STK39, STMN1, STMN2, STMN3, STRADA, STS,
STX1A, STXBP1, STXBP5L, SULT1A1, SUV39H2, SV2A, SV2B, SVIP, SYK, SYN1, SYP, SYT1, SYT11, SYT4, SYT7, TADA2B, TAF12, TAF2, TAF6L, TAGLN3, TAOK2, TAPT1, TARS1, TARS3, TAX1BP1,
TBC1D10B, TBC1D15, TBC1D17, TBC1D22B, TBC1D24, TBCB, TBCC, TBCD, TBK1, TBPL1, TDP2, TDRD7, TECPR1, TEX30, TFRC, TGFBR1, TGIF2LX, THAP12, THAP4, THOP1, TIA1, TIMELESS, TKFC, TLK1, TLR9,
TMEM127, TMEM163, TMEM168, TMEM181, TMEM184A, TMEM185B, TMEM201, TMEM248, TMEM267, TMEM51, TMEM54, TMEM59, TMEM94, TNFRSF19, TNFRSF1A, TNPO2, TNXB, TOPAZ1, TP73, TPPP3, TPRG1L, TRAF2, TRAF3IP2, TRAPPC1, TRAPPC11,
TRAPPC12, TRAPPC2, TRAPPC3, TRAPPC5, TRAPPC6B, TRAPPC8, TRIM36, TRIM72, TRIP13, TRIT1, TRMT2B, TRRAP, TSC1, TSC2, TSG101, TSN, TSNAX, TSPAN3, TSPAN9, TTBK1, TTC21B, TTI2, TTK, TTL, TUBA1B,
TUBA3C, TUBB, TUBB1, TUBB2A, TUBB3, TUBB4B, TUBB6, TUBG2, TUBGCP3, TUBGCP4, TUT4, TXLNA, TXLNB, TXNDC16, TXNL4B, TXNRD3, TYROBP, UBA2, UBA6, UBE2D2, UBE2E2, UBE2K, UBE2NL, UBE2S, UBE2T,
UBE4B, UBIAD1, UBL3, UBR4, UCHL1, UCK1, UGCG, ULK1, UMPS, UNC13B, UNC13C, UNC45A, UNG, URM1, USP13, USP20, USP22, USP24, USP31, USP32, USP47, USP5, USP51, UVRAG, VAC14,
VANGL2, VAV2, VIRMA, VOPP1, VPS13A, VPS13C, VPS28, VPS33B, VPS35L, VPS4B, VPS50, VPS51, VPS52, VPS53, VTA1, WASHC5, WDCP, WDR1, WDR53, WDR62, WDR7, WDR73, WDSUB1, WDTC1, WEE1,
WIPI2, WNK1, WNK2, WNT11, WWP2, XPO1, XPO4, XPO5, XPO7, XPOT, XRN1, YARS1, YKT6, YRDC, YTHDF3, YWHAQ, YWHAZ, ZBED8, ZBTB10, ZBTB24, ZBTB39, ZBTB45, ZC2HC1A, ZCCHC14, ZDBF2,
ZDHHC13, ZDHHC14, ZDHHC17, ZDHHC2, ZDHHC20, ZDHHC21, ZER1, ZFAND5, ZFP3, ZFP37, ZFYVE1, ZFYVE21, ZIC5, ZMIZ1, ZMIZ2, ZMPSTE24, ZMYM2, ZMYM3, ZMYM4, ZNF146, ZNF174, ZNF189, ZNF205, ZNF260, ZNF292,
ZNF384, ZNF397, ZNF484, ZNF512, ZNF568, ZNF701, ZNF711, ZNF724, ZNF821, ZNF865, ZNG1A, ZWILCH

Gene list: CORL88 LUNG TenPx21
